CAL-78
Homo sapiens, Harmonizome dataset COSMIC Cell Line Gene CNV Profiles

Set type: cell line
Association: gene-cell line associations by copy number variation of gene across cell lines
Measurement: copy number variation by microarray

High copy number (8):
FLRT2, LINC00911, GNAZ, FBXW4P1, RSPH14, RAB36, LINC01148, BCR

Low copy number (40):
- CBLN1 (cerebellin 1 precursor)
- C16orf78 (chromosome 16 open reading frame 78)
- MARCHF4 (membrane associated ring-CH-type finger 4)
- SMARCAL1 (SNF2 related chromatin remodeling annealing helicase 1)
- ZNF423 (zinc finger protein 423)
- ST13P4 (ST13, Hsp70 interacting protein pseudogene 4)
- CHD9 (chromodomain helicase DNA binding protein 9)
- RBL2 (RB transcriptional corepressor like 2)
- LOC643802
- AKTIP (AKT interacting protein)
- MIR3613 (microRNA 3613)
- MIR16-1 (microRNA 16-1)
- KCNRG (potassium channel regulator)
- CTAGE10P (CTAGE family member 10, pseudogene)
- TRIM13 (tripartite motif containing 13)
- SPRYD7 (SPRY domain containing 7)
- LINC00919 (long independently transcribed non-coding RNA 919)
- TOX3 (TOX high mobility group box family member 3)
- LINC02911 (long independently transcribed non-coding RNA 2911)
- ITM2B (integral membrane protein 2B)
- KPNA3 (karyopherin subunit alpha 3)
- EBPL (EBP like)
- ARL11 (ARF like GTPase 11)
- DLEU2 (deleted in lymphocytic leukemia 2)
- PHF11 (PHD finger protein 11)
- SETDB2 (SET domain bifurcated histone lysine methyltransferase 2)
- MLNR (motilin receptor)
- RCBTB1 (RCC1 and BTB domain containing protein 1)
- CDADC1 (cytidine and dCMP deaminase domain containing 1)
- FNDC3A (fibronectin type III domain containing 3A)
- CAB39L (calcium binding protein 39 like)
- DLEU1 (deleted in lymphocytic leukemia 1)
- LINC00462 (long independently transcribed non-coding RNA 462)
- CYSLTR2 (cysteinyl leukotriene receptor 2)
- RB1-DT (RB1 divergent transcript)
- NSFP1 (N-ethylmaleimide-sensitive factor pseudogene 1)
- RCBTB2 (RCC1 and BTB domain containing protein 2)
- LPAR6 (lysophosphatidic acid receptor 6)
- ARL17A (ARF like GTPase 17A)
- RB1 (RB transcriptional corepressor 1)
